Organism: Homo sapiens
Source: miEAA, GO Annotations indirect mature

microRNAs (143):
hsa-miR-5689, hsa-miR-26b-5p, hsa-miR-548e-5p, hsa-miR-449b-5p, hsa-miR-6809-3p, hsa-miR-183-3p, hsa-miR-17-5p, hsa-miR-18b-5p, hsa-miR-195-5p, hsa-miR-497-5p, hsa-miR-7110-3p, hsa-miR-3646, hsa-miR-583, hsa-miR-4668-5p, hsa-miR-92b-3p, hsa-miR-145-5p, hsa-miR-181a-5p, hsa-miR-367-3p, hsa-miR-4729, hsa-miR-186-5p, hsa-miR-548ah-3p, hsa-miR-1910-3p, hsa-miR-548g-3p, hsa-miR-376c-3p, hsa-miR-181d-5p,
hsa-miR-548x-3p, hsa-miR-548aj-3p, hsa-miR-103a-3p, hsa-miR-1183, hsa-miR-335-5p, hsa-miR-4307, hsa-miR-4328, hsa-miR-652-3p, hsa-miR-4691-5p, hsa-miR-7844-5p, hsa-miR-548an, hsa-miR-135b-5p, hsa-miR-449a, hsa-miR-3148, hsa-miR-214-3p, hsa-miR-6873-3p, hsa-miR-9-5p, hsa-miR-4258, hsa-miR-342-3p, hsa-miR-4789-3p, hsa-miR-3606-3p, hsa-miR-548as-3p, hsa-miR-1238-3p, hsa-miR-32-5p, hsa-miR-3714,
hsa-miR-107, hsa-miR-3925-3p, hsa-miR-128-3p, hsa-miR-7156-3p, hsa-miR-6749-3p, hsa-miR-132-3p, hsa-miR-4423-3p, hsa-miR-4672, hsa-miR-3662, hsa-miR-149-5p, hsa-let-7b-5p, hsa-miR-466, hsa-miR-7152-5p, hsa-miR-6817-3p, hsa-miR-6717-5p, hsa-miR-423-3p, hsa-miR-548ae-3p, hsa-miR-664a-3p, hsa-miR-34a-5p, hsa-miR-99b-5p, hsa-miR-320a-3p, hsa-miR-3185, hsa-miR-6124, hsa-miR-30a-5p, hsa-miR-548j-3p,
hsa-miR-3074-5p, hsa-miR-219a-2-3p, hsa-miR-548au-3p, hsa-miR-6792-3p, hsa-miR-15a-5p, hsa-miR-670-3p, hsa-miR-548am-3p, hsa-miR-5195-3p, hsa-miR-219b-3p, hsa-miR-23b-3p, hsa-miR-6833-3p, hsa-miR-1301-3p, hsa-miR-513c-3p, hsa-miR-129-5p, hsa-miR-4768-5p, hsa-miR-4289, hsa-miR-493-3p, hsa-miR-4452, hsa-miR-488-3p, hsa-miR-452-3p, hsa-miR-15b-5p, hsa-miR-4496, hsa-miR-34c-5p, hsa-miR-6838-5p, hsa-miR-205-5p,
hsa-miR-4477a, hsa-miR-101-3p, hsa-miR-23a-3p, hsa-miR-922, hsa-miR-4773, hsa-miR-4262, hsa-miR-513a-3p, hsa-miR-424-5p, hsa-miR-499a-3p, hsa-miR-5047, hsa-miR-3941, hsa-miR-181b-5p, hsa-miR-18a-5p, hsa-miR-130b-3p, hsa-miR-8053, hsa-miR-26a-5p, hsa-miR-8069, hsa-miR-486-5p, hsa-miR-92a-3p, hsa-miR-221-3p, hsa-let-7c-5p, hsa-miR-423-5p, hsa-miR-3688-5p, hsa-miR-29a-3p, hsa-miR-4643,
hsa-miR-3978, hsa-miR-8060, hsa-miR-16-5p, hsa-miR-374a-5p, hsa-miR-363-3p, hsa-miR-4735-3p, hsa-miR-196a-5p, hsa-miR-21-5p, hsa-miR-181c-5p, hsa-miR-548aq-3p, hsa-miR-8485, hsa-miR-448, hsa-miR-223-3p, hsa-miR-377-3p, hsa-miR-3615, hsa-miR-6511a-5p, hsa-miR-25-3p, hsa-miR-7854-3p

microRNA set: regulation of dendritic spine development (GO:0060998)
